GO term: negative regulation of TORC2 signaling
Species: Candida albicans SC5314
Database: Gene Ontology annotations
Description: Any process that stops, prevents or reduces the frequency, rate or extent of TORC2 signaling.
Identifier: GO:1903940
Synonyms: down regulation of TORC2 signal transduction; down regulation of TORC2 signaling; down-regulation of TORC2 signal transduction; down-regulation of TORC2 signaling; downregulation of TORC2 signal transduction; downregulation of TORC2 signaling
Parent terms: is a negative regulation of TOR signaling; is a regulation of TORC2 signaling
Regulates: negatively regulates TORC2 signaling
Aspect: biological process
Evidence codes: IEA electronic annotation

Genes annotated directly (1):
- YPK1: acts upstream of or within, IEA
